# GO0002102 podosome

Organism: Homo sapiens
Source: miEAA, miRWalk GO mature

microRNAs (25):
- hsa-miR-18a-3p
- hsa-miR-192-5p
- hsa-miR-940
- hsa-miR-124-3p
- hsa-miR-155-5p
- hsa-miR-125a-5p
- hsa-miR-9-5p
- hsa-miR-331-3p
- hsa-miR-24-3p
- hsa-let-7b-5p
- hsa-let-7e-5p
- hsa-miR-93-5p
- hsa-miR-200a-3p
- hsa-miR-215-5p
- hsa-miR-126-3p
- hsa-miR-335-5p
- hsa-miR-200b-3p
- hsa-miR-374b-5p
- hsa-miR-375-3p
- hsa-miR-28-5p
- hsa-miR-1-3p
- hsa-miR-615-3p
- hsa-miR-194-5p
- hsa-miR-130b-3p
- hsa-miR-33a-5p
